Gene set: bioactive lipid receptor activity
Species: Homo sapiens
Database: Harmonizome dataset GO Molecular Function Annotations 2025
Description: Combining with a bioactive lipid and transmitting the signal across the membrane by activating an associated G-protein; promotes the exchange of GDP for GTP on the alpha subunit of a heterotrimeric G-protein complex. A bioactive lipid is a lipid for which changes in lipid levels result in functional consequences in a variety of cellular processes. (Gene Ontology, GO_0045125)
Link: http://amigo.geneontology.org/amigo/term/GO:0045125
Set type: molecular function
Association: gene-molecular function associations from curated gene annotations
Measurement: association by literature curation

Genes (11):
FFAR1, GPR3, GPR31, GPR6, LPAR1, LPAR4, LPAR6, S1PR1, S1PR2, SPHK1, SPHK2
